Organism: Homo sapiens
Source: Human Phenotype Ontology gene annotations
Further genes annotated only to more specific terms: 1523

Genes with this phenotype in their diseases (16):
- GCK (glucokinase): Isolated permanent neonatal diabetes mellitus (ORPHA:99885, occasional)
- TWIST2 (twist family bHLH transcription factor 2): Focal facial dermal dysplasia type III (ORPHA:1807, frequent)
- WFS1 (wolframin ER transmembrane glycoprotein): Wolfram-like syndrome (ORPHA:411590, frequent)
- PDX1 (pancreatic and duodenal homeobox 1): Isolated permanent neonatal diabetes mellitus (ORPHA:99885, occasional)
- ACTB (actin beta): Baraitser-Winter cerebrofrontofacial syndrome (ORPHA:2995, frequent)
- STAT3 (signal transducer and activator of transcription 3): Isolated permanent neonatal diabetes mellitus (ORPHA:99885, occasional)
- MBTPS2 (membrane bound transcription factor peptidase, site 2): Ichthyosis follicularis-alopecia-photophobia syndrome (ORPHA:2273, occasional)
- CREBBP (CREB binding lysine acetyltransferase): Menke-Hennekam syndrome (ORPHA:592574, occasional)
- ACTG1 (actin gamma 1): Baraitser-Winter cerebrofrontofacial syndrome (ORPHA:2995, frequent)
- KCNJ11 (potassium inwardly rectifying channel subfamily J member 11): Isolated permanent neonatal diabetes mellitus (ORPHA:99885, occasional)
- INS (insulin): Isolated permanent neonatal diabetes mellitus (ORPHA:99885, occasional)
- APC (APC regulator of Wnt signaling pathway): Desmoid tumor (ORPHA:873, occasional)
- CTNNB1 (catenin beta 1): Desmoid tumor (ORPHA:873, occasional)
- ABCC8 (ATP binding cassette subfamily C member 8): Isolated permanent neonatal diabetes mellitus (ORPHA:99885, occasional)
- PIEZO2 (piezo type mechanosensitive ion channel component 2): Marden-Walker syndrome (ORPHA:2461, occasional)
- RNU4ATAC (RNA, U4atac small nuclear): Microcephalic osteodysplastic primordial dwarfism types I and III (ORPHA:2636, very frequent)

Phenotype: Abnormality of the upper urinary tract
An abnormality of the upper urinary tract.
Identifier: HP:0010935
Parent terms: is a Abnormality of the urinary system
Child terms with annotated genes: Abnormality of the ureter (393); Abnormality of the kidney (1504)
